# PBX2 (PBX homeobox 2)

Organism: Homo sapiens
Source: TFLink, small-scale evidence

Targets (6):
- EMX2 (empty spiracles homeobox 2): inferred by curator [TRRUST]; PMID 29087512, 15494461
- FMO3 (flavin containing dimethylaniline monoxygenase 3): inferred by curator [TRRUST]; PMID 17786630, 29087512
- MEIS1 (Meis homeobox 1): chromatin immunoprecipitation assay, inferred by curator [GTRD, TRRUST]; PMID 24617557, 29087512, 27924024
- PF4 (platelet factor 4): inferred by curator [TRRUST]; PMID 12609849, 29087512
- UGT2B17 (UDP glucuronosyltransferase family 2 member B17): electrophoretic mobility shift assay, inferred by curator [HTRI, TRRUST]; PMID 29087512, 22900683, 12065766
- VCP (valosin containing protein): chromatin immunoprecipitation assay, inferred by curator [GTRD, TRRUST]; PMID 27924024, 29087512, 19356220
